Disease: ischemic colitis
Species: Xenopus tropicalis
Database: Alliance of Genome Resources disease annotations
Description: A colitis caused_by inadequate blood supply to the colon.
Identifier: DOID:0060181
Parent terms: is a colitis; is a vascular disease
Evidence codes: IEA electronic annotation

Associated genes (3):
- vegfb (vascular endothelial growth factor B): marker via orthology, IEA based on VEGFA (Hsa)
- serpine1 (serpin peptidase inhibitor, clade E (nexin, plasminogen activator inhibitor type 1), member 1): implicated via orthology, IEA based on SERPINE1 (Hsa)
- vegfa (vascular endothelial growth factor A): marker via orthology, IEA based on VEGFA (Hsa)
